Organism: Homo sapiens
Source: DisGeNET, all sources
Class: Disease or Syndrome

Score 0.3 or more (36):
- IL5 (interleukin 5)
- CCR3 (C-C motif chemokine receptor 3)
- CCR5 (C-C motif chemokine receptor 5)
- FLG (filaggrin)
- GLB1 (galactosidase beta 1)
- CXCR3 (C-X-C motif chemokine receptor 3)
- IFNG (interferon gamma)
- IL1B (interleukin 1 beta)
- IL4 (interleukin 4)
- IL6 (interleukin 6)
- IL10 (interleukin 10)
- IL13 (interleukin 13)
- CXCL10 (C-X-C motif chemokine ligand 10)
- OVOL1 (ovo like transcriptional repressor 1)
- PPARA (peroxisome proliferator activated receptor alpha)
- MAPK8 (mitogen-activated protein kinase 8)
- S100A8 (S100 calcium binding protein A8)
- CCL5 (C-C motif chemokine ligand 5)
- CCL11 (C-C motif chemokine ligand 11)
- CCL17 (C-C motif chemokine ligand 17)
- CCL22 (C-C motif chemokine ligand 22)
- CCL24 (C-C motif chemokine ligand 24)
- SELE (selectin E)
- SLC11A1 (solute carrier family 11 member 1)
- STAT6 (signal transducer and activator of transcription 6)
- VNN2 (vanin 2)
- VNN1 (vanin 1)
- ZNF365 (zinc finger protein 365)
- EMSY (EMSY transcriptional repressor, BRCA2 interacting)
- CARD11 (caspase recruitment domain family member 11)
- TSLP (thymic stromal lymphopoietin)
- IL33 (interleukin 33)
- CCDC80 (coiled-coil domain containing 80)
- IFNL3 (interferon lambda 3)
- ACTL9 (actin like 9)
- IL31 (interleukin 31)

Disease: Eczema, Infantile
UMLS: C0086196
